Organism: Homo sapiens
Source: Harmonizome dataset TISSUES Text-mining Tissue Protein Expression Evidence Scores
Set type: tissue
Association: protein-tissue associations from automated text-mining of biomedical literature
Measurement: association by text-mining

Genes (580):
KRT19, SCTR, KRT7, CFTR, SLC10A2, PRKCSH, ABCB4, AFP, PCNA, PKHD1, AQP1, NR1H4, MUC2, ALB, MUC1, MUC5B, GPBAR1, SEC63, EPCAM, KRT20, SLC10A1, GGT1, ALPG, ALPL, ALPP,
TP53, SLC4A2, CDH1, MUC6, PPFIBP2, GGT2P, ABCC3, KRT8, JAG1, S100A4, AQP8, TGFB1, ONECUT1, ABCB11, CLDN7, PROM1, HNF1B, NRAS, NOTCH2NLA, NOTCH2, SOX9, FOXL1, HES1, HRAS, KRAS,
PKD1, DLAT, PTGS2, MUC4, IL6, GOT1, CD34, MET, NOTCH1, ABCC2, GCFC2, ATP8B1, GOT2, CLTC, PROX1, ABCG8, INTS9, GSTA4, GSTA1, IGDCC4, P2RY2, KCNMA1, ABCG5, TNF, GSTA3,
GSTA2, SLC51B, KCTD9, ICAM1, CTSF, GRHL2, PKD2, RHBG, NCAM1, VEGFA, KRT18, CLDN1, SST, S100P, DPP4, GSTP1, ITGA6, BUD23, SOX17, NPS, SSTR2, VIP, EGFR, AKT1, TLR4,
CCND1, ADCY8, CASP3, RHCG, PSMD10, BAX, ADCY6, CDKN2A, NISCH, SULT1E1, ADCY2, IGLV1-47, SPP1, HNF4A, VEGFC, HOOK2, SLC51A, HGF, CCK, MIR95, ABCA1, FABP6, CA2, MAP3K2, TNFSF10,
CYP7A1, HRH4, HLA-E, CCN2, AANAT, TJP1, HNF1A, TGFBR2, CD44, PKM, TERT, SLCO4A1, EZH2, SLCO1C1, CD4, SRC, BCL2, GCG, ABAT, ASXL1, AGR3, STAT3, TFF1, CDC25A, PRLR,
AGRN, TGFBR1, DEFB1, TRPV4, COX5A, CCKAR, GABRP, SYNM, ITGB6, CDH22, CLDN4, CLEC2B, UCA1, CEACAM1, MSR1, CXCR6, IL12A, NR0B2, BCL2L1, SSTR5, CD40, CYP2B6, PPARA, CD68, FBLN2,
GPC6, VCAM1, WNT3A, IRAK3, RASSF1, GRP, HLA-A, NEUROG3, PTCH1, SLC4A4, SQSTM1, LRBA, MMP7, DLG3, AGR2, IFNLR1, P2RX4, HHEX, CD79A, MIB1, SMAD2, THY1, CXCL16, IGF1R, NHERF1,
MGST1, FN1, MAB21L2, CASP8, SSTR1, ZNHIT2, MIR98, CYP1A2, NPNT, CTNNB1, TNFRSF10A, AQP12A, CFC1, ATP6V0A1, FASLG, USP14, PKLR, ITGB4, ANXA5, B2M, ANXA1, PTEN, HPCAL1, TNFRSF21, GDA,
DNTT, MMP2, ESR2, MMP9, IL12RB2, TFF3, NR1I2, GLUL, IL10RB, SLC15A2, TSG101, MTOR, GLP1R, CDKN1A, TIMP1, L1CAM, BCL9, CYP8B1, NR1I3, MAPK3, DNAH8, MS4A3, HLA-C, AQP4, WNT7B,
CSRP2, OCLN, SND1, XIAP, TEP1, RHCE, ESR1, MST1, XYLT2, MAT1A, CD86, SLC25A16, SSTR3, DUOXA2, COL9A3, COL8A1, ABCC4, INS, MT1M, HPGDS, ERBB2, MKI67, PTPRM, PPARG, EPHA8,
TBX3, P2RY6, FOXA2, KLB, TXN, DMBT1, IGF1, CXCR3, IGKV3-20, CKS2, E2F1, SLC15A3, NID1, ADH6, ENO1, CUBN, APOA1, G6PC1, FKBP7, GAK, FKBP9, SBDS, ETNK1, AOPEP, LPA,
LAMB1, CDX2, CD40LG, SRY, FKBP6, SETD7, ATP7B, CYP2E1, P2RY1, HES6, TXNRD1, RIPK4, TNFRSF12A, GAST, HDAC6, DLK1, ANXA4, FKBP3, NRCAM, LAMB2, TNK2, NR5A2, BIRC3, ONECUT3, MYD88,
AGPS, DNA2, HRH3, GOPC, GGA3, CDK2, NAT1, AMBRA1, IFT88, CDKN1B, ROS1, PARP1, EIF4E, MGAT5, CASP9, MAP3K8, SHC2, MIR93, ASPH, PSMC6, ZSCAN18, RRM2B, NUPR1, NAE1, SPRR2A,
CALM3, CALM2, CALM1, WNT3, CFLAR, WNT2, MIR21, RHOC, RGMB, CCN3, RASGEF1A, SMAD4, NOS2, GPR55, RAD51AP1, CASP4, STYK1, WTAP, SMO, RPSA, CLDN3, UBE2M, UBA3, CASP10, OGG1,
RPS6KA1, TFF2, SHANK1, FLOT1, PDSS1, SLC5A1, ETS1, BIRC5, IKBKG, IL32, AHR, TYRO3, AQP6, SERPINA3, PDCD4, HPGD, RIPK3, CCL15, RAP1A, SLCO1A2, SLC9A2, HLX, SLC9A9, COPS5, RAB25,
HMX1, NEK8, SHANK2, CAMK2B, MAML1, FKBP10, CDK5, ANXA8L1, CRY1, LRG1, GLI1, EIF2AK3, IFNA1, GNAT3, NR1H3, MIR25, AURKA, HTATIP2, GLYCAM1, AHCY, TBK1, TUBB, SSX4B, SSX4, SCG3,
NR1H2, UBE2S, METAP2, UBE2C, ERP29, STK3, LGR4, DCXR, FHIT, SCGB2A1, MIR19A, HAVCR1, S100A6, STK26, CXCL12, NEK2, MANF, DCK, GRN, LAMB3, MAGEA3, MMP28, GLI2, CDO1, UPRT,
S100A2, ECM1, PYCARD, ICOSLG, CA4, PPARD, CCNB2, CRYZ, PRDM2, EPHA7, DCLK1, GLRX, LRP2, BCL2L11, CASP7, LOXL2, GUCY2C, PCCA, NPR1, PPP1R15A, PEG10, TLK1, EBAG9, S100A11, PBK,
DROSHA, CD274, PTPRJ, TNFRSF1A, ACOX1, DIABLO, PDGFD, F2RL1, EDN3, ANKRD11, ZFYVE9, SUZ12, SLC7A5, AREG, SEMG1, PSCA, BBC3, RECK, GGH, PRDX1, MAPK8, SERPINE1, NHERF2, LGALS3, TBX1,
MCM2, HPD, LCN2, CYP24A1, MTNR1A, RBX1, FOXA3, CYP3A7, NID2, MTDH, CXCL8, STIP1, MIR221, S1PR2, CA7, RHD, FGFR4, PRDX2, ROCK2, CYP2R1, SLC9A5, RAPGEF4, SLC9A6, RPS6KB1, DAPK1,
EXT1, CLOCK, RDX, TECR, CD163, NPY1R, PDGFB, LGALS1, TCF4, CITED1, ASMT, MESP1, SFN, SHANK3, LGR5, FKBP2, GPC3, CTSH, TAT, SDC1, SLC34A2, AQP5, NOTCH4, LAMA5, PLA2G1B,
SLC15A4, CEBPB, NFIB, MCM7, CPS1, NFIA, TNFRSF10B, PRKAR1A, FTL, RNASEH2A, VIPR1, NKX2-2, FTH1, GP2, HMOX1, CEACAM6, MSN, PRKN, MIR17, SH2D3A, MDK, PTPN3, CKS1B, EIF3A, WNT5A,
EPHA5, DAO, AQP3, JUN, ITGB2

Gene list: biliary epithelium
Epithelium of the gallbladder and the intrahepatic and extrahepatic bile ducts. (BRENDA Tissue and Enzyme Source Ontology, BTO_0001513)
